Organism: Canis lupus familiaris
Source: Gene Ontology annotations
Aspect: biological process
Evidence codes: IEA electronic annotation

Genes annotated directly (1):
- GBA1 (glucosylceramidase beta 1): involved in, IEA

GO term: positive regulation of neuronal action potential
Any process that activates or increases the frequency, rate or extent of neuronal action potential.
Identifier: GO:1904457
Synonyms: up regulation of neuronal action potential; up-regulation of neuronal action potential; upregulation of neuronal action potential
Parent terms: is a positive regulation of action potential; is a positive regulation of transmission of nerve impulse; is a regulation of neuronal action potential
Regulates: positively regulates neuronal action potential
